Set: PMC9287735-mmc7.xlsx-SwissTargetPrediction-STAT3 STAT3
Species: Homo sapiens
Database: Enrichr library Rummagene transcription factors
Study: PMC9287735
Set type: gene sets mined from supplementary tables of open-access papers
Resource: https://rummagene.com/

Genes (23):
APH1A, APH1B, ATP1A1, BCL2L1, CDK1, FGF1, FGF2, HPSE, HSD11B1, HSD11B2, HSP90AA1, HSP90AA4P, IL2, LGALS3, LGALS4, LGALS8, NCSTN, PSEN1, PSEN2, PSENEN, PTAFR, RORC, VEGFA
